Gene set: regulation of synapse structural plasticity
Species: Homo sapiens
Database: Harmonizome dataset GO Biological Process Annotations 2025
Description: Any process that modulates the frequency, rate or extent of synapse structural plasticity. Synapse structural plasticity is a type of cytoskeletal remodeling; this remodeling is induced by stimuli that can lead to long term potentiation and it can be activity-dependent or -independent. Examples of cytoskeletal changes include the formation of new spines and increase in spine size; this can be accompanied by the insertion of greater numbers of glutamate (or other neurotransmitter) receptors into the post-synaptic membrane. (Gene Ontology, GO_0051823)
Link: http://amigo.geneontology.org/amigo/term/GO:0051823
Set type: biological process
Association: gene-biological process associations from curated gene annotations
Measurement: association by literature curation

Genes (5):
- CAMK1 (calcium/calmodulin dependent protein kinase I)
- CAMK2B (calcium/calmodulin dependent protein kinase II beta)
- CTNNA2 (catenin alpha 2)
- FRMPD4 (FERM and PDZ domain containing 4)
- SHANK3 (SH3 and multiple ankyrin repeat domains 3)
